Gene set: melanosome localization (GO:0032400)
Species: Danio rerio
Database: FishEnrichr library GO Biological Process 2018
Set type: genes annotated to a Gene Ontology biological process

Genes (31):
arl6 bbip1 bbs1 bbs2 bbs4 bbs5 bbs7 cct2 cdc42 cep131 crhb exoc5 ift122 inpp5b inpp5e ippk mkks ocrl pomca prickle2b rab11a rab11al rab11ba rab11bb rab27a
rab27b rab3ip rab8a si:dkey-242e21 trim32 ttc8
